Organism: Mus musculus (genes given as human orthologs)
Source: Harmonizome dataset Allen Brain Atlas Adult Mouse Brain Tissue Gene Expression Profiles
Set type: tissue
Association: gene-tissue associations by differential expression of gene across tissues
Measurement: gene expression by in situ hybridization

High expression (618):
GDF5, RPL7L1, GATA1, PUM1, C8orf58, CXCL12, ADGRF1, HIVEP1, CCDC185, OXLD1, IL11RA, IGSF21, ARL14, CLEC4A, SLC13A2, MAP3K10, IMP4, ASB12, BAK1, CORT, AIPL1, SLC5A8, PEMT, TMEM63C, C4orf17,
ST6GAL2, SLCO1A2, NEDD1, MBIP, SYNGR1, WWOX, TRMT10C, BBS1, CHIT1, CHSY3, ETFBKMT, UBE2K, LDHC, SMAD9, HERC4, STMN1, ZNF839, C16orf78, OMP, ELP5, OR10A2, CXADR, INTS15, GOLGA4, GINS1,
DCUN1D3, DOC2A, UBN1, PIANP, MEFV, CST6, CASP16P, SFT2D1, ENTPD8, SYP, SLA, KLHDC3, VGLL2, TEDC1, GOLM2, CCL1, KRT1, RTN3, PRSS45P, TMPRSS15, ASF1A, SHMT2, ARPC3, TLE4, B3GALT2,
PHF24, EPHB6, PPME1, SYN2, KIAA1217, SCP2D1, NCKAP1, SLC39A2, TCEANC, CCNYL1, TBC1D24, SIRPB1, PRDM6, BTRC, MYSM1, LYZL4, PTGS1, NUP210L, FIGLA, STYXL2, SIX5, CEP68, AMBP, COL12A1, DPYS,
SLC30A10, S100A6, SAA2-SAA4, CCDC27, TMEM121, FER1L5, ARHGAP25, LOC100505767, PEX26, NASP, DLC1, RGS11, HUS1B, VIP, SGTB, FZD6, CDH10, ATP6V0C, SEPHS1, CBL, DEDD, NAGS, PPP2R2C, USP37, UBE2E1,
NDST3, SAG, DNAH14, MED11, ARID3B, CD22, BMP3, FMO2, ELP4, CNRIP1, ANKRD17, NEIL2, MAGOHB, PRSS12, C1orf162, LDHA, SLC15A4, SERINC1, UBQLN4, IPO5, CHIC2, TAS2R10, TAS2R31, CRABP1, CFP,
CDK13, LY9, MBD3L1, SCRT2, HTR7, HOXD4, FXYD5, TMEM40, TDRD6, CTTNBP2NL, SNAI3, PCSK5, CERCAM, MADD, GABRR2, S1PR3, TBX2, PBK, ATP6V0D1, DUSP23, TFR2, SERPINA12, THRA, TNNC1, DIP2B,
KCNB2, COX7A1, ZBED5, ASB10, COX15, MMP7, GADL1, TRIM6, GTF2H3, SSTR4, OR6B1, GMPR, SNCA, AMPD1, CDKL3, SLC35F5, TMEM54, GPRC5A, FAR1, GALNT9, CRY1, TRIM21, C1QTNF6, LYZL1, WDR47,
NHLRC3, MTMR6, ADRB1, DPYD, EVI5, RAPSN, TMEM74, AGBL3, RASAL1, TMEM240, C8G, CDKN3, ATL1, CAMK1, MARS2, MBTPS2, NUDT16, KIF20A, FRMD6, GNG12, COG3, TBC1D14, TUBGCP2, WNT10A, ARF1,
SMNDC1, MED13L, PRDM1, NEB, ARHGEF39, LANCL2, PPP3R1, DNAJC5G, NLGN1, TRAF4, GRIK3, CSGALNACT1, DMXL2, LSM11, PNPLA5, SETDB1, PTGER3, KRTAP15-1, PTPN21, RAP2A, GPR65, SMC4, TMEM50A, GRB2, LOC646862,
SCAMP5, TYSND1, BRK1, CDKN2A, ATP5MK, KRT15, VPS35, CSMD1, LIPT1, BRME1, ACOT1, YPEL1, OR2T6, ADAMTS13, GPRC6A, POT1, RAI14, NCOA3, ANKEF1, FTH1, ZNF524, DENND1A, CDH11, SCN2A, AP3M2,
NDUFC2, CRKL, FAM117B, FAM162B, VHL, TNFSF4, B3GAT1, ME3, FFAR3, CTC1, TFPI2, PCNX2, NSD3, LTO1, ALDOA, SLC26A3, TMEM175, C2orf81, VWDE, FBLN2, SPACA4, CCN3, VPS4B, CEP170, PROM1,
PPT1, ADGRL1, SDK2, HLTF, DKK1, AFG2A, EXT2, MCTP1, DKK4, LAS1L, DKK3, SEMA4B, TOR2A, PCDHA11, HIGD1C, SLC25A16, CALHM4, GRK3, TERB1, TNF, TMEM126A, YY1, HIVEP3, SNUPN, RPS19BP1,
STRN4, CHAC1, RORC, AQP8, GNAI1, UNC93A, CLEC7A, BRDT, EDN2, NACC1, LOC100506944, PAMR1, MMP16, TOX, PLPP7, KRT36, SPAG8, OAS2, POLR1H, NUDT22, GUCY1B1, UGT2B17, NCOR1, C2orf80, TCP1,
GK, TRPM1, TRPV2, FOSB, FBXO4, PKP4, JADE2, COPS7A, RAD50, ASAP1, PRICKLE1, GPAT3, GNG4, FOXJ2, PGAM5, SLC35F1, MATCAP1, RPRD1A, MDGA2, ZFR, SLC3A2, NEDD9, ABHD12, PHF13, DUSP6,
NCAPG2, SUSD5, MYL4, SLC35F4, TMEM107, HSPA4, ANKRD45, MOV10L1, PTK2, TULP3, KCNMB4, SNAPC5, TRMT1, SEC61B, HELT, GNB1, MPZL3, HK1, BCORL1, SIRPA, JPT1, ROGDI, CDH13, KBTBD12, RAB8B,
HNF1A, PRR15L, NEUROG3, POLR2F, E2F5, ARNT2, NCOA5, ARHGAP32, NEUROG2, CPSF4L, SNW1, AZIN1, MMP21, ZNF394, LDLRAD4, COPZ1, ETS2, TCF3, CLEC1A, SHC2, TMEM238, COX19, SMPX, RMP64, SLC11A1,
SATB2, E4F1, QRICH1, CYB5A, CFAP90, USP12, LRRC3B, ABI1, SF3B1, KLHL21, L3HYPDH, SNTA1, GPATCH2L, PIK3R1, ADD1, ZMYND15, SLC30A5, LRRC38, OR51D1, SLC9B1, STX11, SYT5, CHAC2, CDIPT, NIPAL3,
HS3ST2, CS, SIM1, SYT7, ZBTB26, SELENOV, TEX55, SMOC2, STC2, GSTM1, RNF186, FUBP3, HCFC2, DNTT, PSD3, SYF2, SQOR, PDE7A, GBA1, NXPE4, SAMD12, SYT17, PDSS2, TBR1, ZNF655,
CARNMT1, ZNF786, SLC60A1, RHOT2, TARBP2, PPP3CB, KEL, PHRF1, RIMS4, WDR27, FIRRM, DDX19B, PLPP5, GADD45G, CRK, VIPR1, RGS12, CREG2, VPS29, B3GNT3, ABI2, USP43, KCNG2, KCTD17, FZD10,
PPARA, BMP2, WASF3, L3MBTL1, MTX2, TUB, NT5C3A, COQ10B, BTAF1, GPR176, MORN4, NT5DC1, TRIM40, ALX4, TMPRSS11F, CCDC175, SNX10, USP46, DPP4, BTG4, MYOT, ATR, USF1, IRAK4, AIMP1,
GATC, CCNY, LINGO1, FEZF2, CD40LG, KREMEN1, SLC22A25, PRDM4, PKN1, CCL5, GUF1, DDR2, CPSF1, WDR17, KAT7, ASAP2, HPRT1, STK32C, FABP1, TRAK2, GAREM1, FRMPD4, NOL4, CSNK2A1, KCNH7,
MORF4L2, BCDIN3D, HECW2, PAK1IP1, AGBL4, DIO3, RBBP9, NEIL1, ST8SIA5, RHOH, CENPO, EPCAM, ADAM33, CXXC1, INAVA, ZBTB39, FER, PTPN1, TSSK1B, CSNK1A1, CHN1, ROCK2, SLC39A10, TDRD5, FANCD2,
MAP2K2, GBP3, C14orf180, CDK2, LRCH4, GZF1, UBE2B, CR2, CDON, SEPTIN1, ERICH1, CD84, TBK1, ARHGAP17, P4HA1, AURKC, WDCP, LTK, TMEM202, MTIF3, HSH2D, SLC25A34, OTUD4, KRT80, FRRS1L,
RBP4, ETV5, ZDHHC1, GRK6, LRRC19, PTP4A1, GEMIN6, CABIN1, WDR37, ABCB11, KLHL10, COL23A1, SPATA31G1, BICDL2, ADRA1A, MGA, TEKT3, OR56A3

Low expression (661):
CCDC63 DNAAF19 EPHX3 LOC100129924 GBP4 COX18 MANSC4 GBP7 GPAM TMEM267 CCDC169-SOHLH2 SLC27A2 AGMAT EFCAB9 DCPH1 CYSLTR1 TRIM29 RWDD4 SLC34A2 RSPO4 SMO CFAP276 GUCY2F PFAS GFRA4
ADGRG3 ADPGK DRAM2 TTLL3 ICAM4 BLOC1S5 EPHA1 ZNHIT6 KIZ C8B BIRC7 CCDC54 SDSL PDC AS3MT HES6 CYTL1 TMEM120B HECA AP5Z1 PGR ATP13A4 RBPMS2 CEP162 NXT2
LDOC1 PALM2AKAP2 KANK2 ZNF358 NXN SLC7A13 PGBDF MACROD1 TTC34 TBC1D2B CARD19 LRRC32 CITED1 GPR18 DDIAS POMC PRR32 PRLR LPP CROT GCKR GBP6 GABPB2 OR4M1 SPZ1
TAS2R60 LAX1 TMT1B OR13D1 GPLD1 ARHGAP30 RCAN3 DMC1 GCA CFAP57 EPHB4 SPAG6 CARD9 RHOD MEPE IL12RB2 TSSK3 KRT27 COX6B2 LAMA1 CELSR1 SNRNP25 MCC DCDC1 FSHB
GCNT3 MCAT FGF1 KRT31 RAB43 IFNG RNASEH2C HELB ATP1A4 LIMK1 CPB1 TCIM MLXIPL PRELP SDR42E1 CTSC JPT2 RGS1 DACH1 STARD10 CFAP119 CDKN2D N4BP2 AFP RAN
GFI1B ERICH6B REEP4 ACE TIMM17B TKFC PAPSS2 IDO1 CAD ATP1B2 DQX1 ELOVL2 SH3BP1 TSPAN9 NEU2 RHCG SYT8 MBNL3 SLAMF6 MFAP5 GABRA6 CALML4 WRN SEC16B ASPH
GUCA1B GRHPR KRT8 NID2 ZBBX CIAO1 SLC22A8 ZCWPW2 DPY19L4 LIAS EEF2KMT BMP6 MORN2 ARHGAP9 RAF1 STAT1 DLX5 SLCO4A1 MEGF11 KLRG2 SCX IFNK GREB1 FBXO5 ANKRD29
RABEP2 SCN9A FBN1 ALDOC PRRX1 SHCBP1L PGD TIE1 SLC16A6 ANKRD33 CRIP3 IL2RA NUAK2 ITPKB SIGMAR1 IL6ST HES7 DUSP13B PEX6 STARD9 FMN1 RENBP WNT1 MTUS1 YWHAZ
THG1L SLC16A14 THUMPD2 TKTL2 AEBP1 AMPD2 SLC29A1 SMPDL3B ELOVL5 HNF1B SLC43A1 ABHD3 BTD RHBDF2 UBE2F MAP3K6 EXOSC3 IMPG1 FSD2 DHRS3 UBE2I LPAR5 APOE KMT5C EVA1A
C2CD2 P2RX7 POU2F1 OXNAD1 ECI2 CYREN GRIN2D VSIG8 EMILIN2 GLDN TXNRD3 PLSCR5 ABCC1 STOML2 HMG20B CUBN IZUMO3 EIF4EBP2 HOXC4 LRRC34 IGFALS TSC22D1 BDKRB1 C1orf35 CER1
ANO9 LAMB2 CRTAP IL33 MCRIP2 GCGR TRIML1 SLC39A8 LIF ORC3 GGT1 NXPE2 DDX60 FHDC1 PPM1J PPOX CRYBG1 SPAG4 ZNF35 CLCA1 ANGPTL1 SLC6A9 FNTB SNX31 HTRA2
TMCC2 FZD9 IGSF23 ZNF566 DNAJC1 RIPPLY2 PRR15 ZNF780A SLC4A2 TRIM28 NFKBIB DPF2 ST6GALNAC4 NR2E3 UBE2R2 PATL2 CTSK AASDH SPTA1 PRSS58 PLTP SLC2A5 PGM3 OTOG PPP1R3A
RHOC ISOC1 ANGPT2 ADCY10 NKAPL HORMAD2 CDKN2AIP TC2N PHPT1 SLC19A1 FASTKD4 TSFM SUSD3 EIF4G2 TARM1 GOSR1 NEXN SLC35G1 VPS18 KIFC1 CHSY1 PRKD2 AP5S1 POU4F1 EIF2B3
MARCHF2 NAXE ACYP2 FZD5 PTGIR YIPF6 SSTR5 MME TSLIG1 OR51T1 TAT H1-6 IKBKB CCDC13 CMTM7 ETS1 STON1 GPHN GCK GPSM3 DCDC2 ANTXR1 SLC16A4 TAF13 ZUP1
COL5A3 WASHC4 ALKBH2 PLCZ1 CSRP3 FRRS1 CACHD1 CSAD CCDC8 RPA2 TMC8 APEH EPPIN-WFDC6 PHKB LOC100130301 BMP15 KATNA1 UGT1A3 KLHL1 BCL2L14 PASK NOP53 DTX3L ZFP92 TRIM25
ROBO4 BAZ2B S100A9 MARCHF8 EHD2 EMG1 TRIM71 ELOVL1 DBX1 STMN4 ADAP2 DUS1L NUP43 TMEM154 PLA2R1 STEAP1 CLN6 OLIG3 MSN OR1S1 CFI KICS2 PNPLA7 PRICKLE3 MSH4
ASGR1 TERF2IP NFKBIE PPAT C11orf65 EPHX1 UGP2 PTAFR TMC7 DNAJC3 HEMK1 LEMD2 NUDT12 LTBP3 SDR9C7 GGH CCDC137 TAF4B MORN3 CD209 PFN3 COQ6 CEP164 TRAM1L1 FGD5
PRRG4 DRAM1 TIMP4 HLX CCKAR SLAIN1 PARP4 SAMD4A C11orf97 OTX2 TNNI2 CHRNA10 ITGAE LIPI PGF TBC1D25 IRF9 IL1R1 CBR1 KPTN LGR4 MCTS1 RTP4 FBXL9P SLC29A4
SPINK5 C5 LSM6 AQP5 SFXN4 TAX1BP3 TIPARP MRPS35 PCNX3 PAM16 PHLDA1 NR1I3 EML3 NCAPH EFL1 CCDC127 GGT6 ENPP5 GPR63 QTRT2 H2AZ2 KAT2B GDF9 NFX1 PRSS42P
TRAF3IP3 TRAF3IP2 GNAS CSGALNACT2 SUCNR1 ZBTB11 FN1 GLP1R HHIPL2 CWC22 SPRY1 ZNF519 TEKT4 TRAF2 GAS1 IKZF2 CDH22 KAZALD1 GSTA3 IGF2BP3 PYCR3 LAT GTF2A1L PKLR ANGPTL2
ADGRE5 SLC4A4 ABAT NAT8 PSKH1 RAB17 EGFL8 HESX1 KRT18 ZNF334 VAMP1 CFAP74 EFEMP2 POU2AF1 VARS2 GRK1 PAPLN SYDE1 LGI4 CD38 STAP2 CATSPER1 TMEM205 G3BP1 CCND3
CDC42EP5 FAM89B ERBB2 LRRC52 CHLSN CFAP221 TIMM8A SCN11A A4GNT C2orf68 POLM NCR1 SPATA21 POSTN TSNAXIP1 SMG9 TMEM147 ALDH1A1 HGSNAT COMMD5 MYO7A APLNR GLUL CYP2R1 MMP8
FOXN2 CCR7 REN SOFU1 CENPQ CRYBB1 RNF115 NSL1 KIF13B SOX21 INPP5F TMEM106A PLK1 RBMS3 LPIN3 TAL2 ANKRD16 CRLF1 FBN2 SPO11 CLCN6 SLC25A45 PLA2G7 ITIH2 LIPE
MED20 PRSS41 KANK4 OFD1 SMC1B BRAT1 FBXO2 ABHD14B LAD1 CLEC16A PCDHB16 AGA TVP23A DLX3 CCL28 TMEM126B EDN3 ACER2 TLR6 KCNA10 AAMDC CD40 OTUD7B FGD3 BCO1
CMTM3 C2CD3 TSHZ1 MUC5B ACKR3 MNMIP1 CYP11A1 PDK3 FAM89A FOXD3 ANXA10 GPR150 GUCA2A OPLAH CYP26B1 WDFY2 AXDND1 EHD4 LAP3 SNRK PTTG1IP ANKRD55 GPC5 CSTA PTPN22
MMP23B METTL15 GJD3 CLEC6A NUP37 OR52J3 LRRC18 IL13RA2 SMIM1 HIRIP3 RNF222 ACKR4 AK8 ARMH4 PCTP TNRC6A NKAIN1 FKBP7 C1QL2 LIM2 ATG10 SMIM19 IQUB BKGD NYNRIN
CAV1 TAAR2 SAMD15 CCDC68 TFB1M FAM20A EFCAB14 SYVN1 ITGB3 JADE1 GTF2H4

Gene list: Infralimbic area, layer 5
